microRNA: rco-miR156e
Species: Mus musculus
Database: DIANA-TarBase v9

Targets supported by HITS-CLIP (1):
Setd5
